kinase regulator activity
Xenopus tropicalis, Gene Ontology annotations

Modulates the activity of a kinase, an enzyme which catalyzes of the transfer of a phosphate group, usually from ATP, to a substrate molecule.

Identifier: GO:0019207
Parent terms: is a enzyme regulator activity
Child terms with annotated genes: kinase activator activity (52); kinase inhibitor activity (35); protein kinase regulator activity (118); phosphatidylinositol 3-kinase regulator activity (2); 1-phosphatidylinositol-3-kinase regulator activity (5)
Aspect: molecular function
Evidence codes: IBA biological aspect of ancestor; IEA electronic annotation

Genes annotated directly (2):
- gskip (GSK3B interacting protein): enables, IBA
- pik3r1 (phosphoinositide-3-kinase regulatory subunit 1): enables, IEA

Further genes annotated to more specific terms (127):
- epo (erythropoietin)
- ccnyl1 (cyclin Y like 1)
- pkig (protein kinase (cAMP-dependent, catalytic) inhibitor gamma)
- prkag1 (protein kinase, AMP-activated, gamma 1 non-catalytic subunit)
- alkal2 (ALK and LTK ligand 2)
- parp16 (poly(ADP-ribose) polymerase family member 16)
- pik3r3 (phosphoinositide-3-kinase regulatory subunit 3)
- bcl10 (BCL10, immune signaling adaptor)
- dbf4 (DBF4 zinc finger)
- ccny (cyclin Y)
- cdk5r2 (cyclin-dependent kinase 5, regulatory subunit 2 (p39))
- cdkn2c (cyclin-dependent kinase inhibitor 2C)
- stradb (STE20-related kinase adaptor beta)
- spry3 (sprouty RTK signaling antagonist 3)
- gprc5cl1 (G protein-coupled receptor class C group 5 member C like gene 1)
- prkrip1 (PRKR interacting protein 1)
- ccndx (cyclin Dx)
- gprc5cl2 (G protein-coupled receptor class C group 5 member C like gene 2)
- ccnb2 (cyclin B2)
- afap1l2 (actin filament associated protein 1 like 2)
- pkia (protein kinase (cAMP-dependent, catalytic) inhibitor alpha)
- ccnj (cyclin J)
- mob3a (MOB kinase activator 3A)
- cdknx (cyclin-dependent kinase inhibitor xic1)
- ripply2 (ripply transcriptional repressor 2)
- cab39l (calcium binding protein 39 like)
- prkar2a (protein kinase, cAMP-dependent, regulatory subunit type II alpha)
- spry4 (sprouty RTK signaling antagonist 4)
- etaa1 (ETAA1, ATR kinase activator)
- rhebl1 (RHEB like 1)
- pak1ip1 (PAK1 interacting protein 1)
- prkar1a (protein kinase cAMP-dependent type I regulatory subunit alpha)
- cdkn2b (cyclin-dependent kinase inhibitor 2B)
- stk11 (serine/threonine kinase 11)
- kidins220 (kinase D-interacting substrate 220kDa)
- gprc5a (G protein-coupled receptor, class C, group 5, member A)
- ankrd42 (ankyrin repeat domain 42)
- cks2 (CDC28 protein kinase regulatory subunit 2)
- ccnl1 (cyclin L1)
- cdkn1a (cyclin-dependent kinase inhibitor 1A)
- ccnf (cyclin F)
- LOC100498128 (cyclin-dependent kinase 5 activator 1)
- ccno (cyclin O)
- cdkn1b (cyclin-dependent kinase inhibitor 1B (p27, Kip1))
- rgcc (regulator of cell cycle)
- ccna2 (cyclin A2)
- inka1 (inka box actin regulator 1)
- samd15 (sterile alpha motif domain containing 15)
- rheb (Ras homolog, mTORC1 binding)
- ccne2 (cyclin E2)
- mnat1 (MNAT1, CDK activating kinase assembly factor)
- mob3c (MOB kinase activator 3C)
- cdk5r1 (cyclin-dependent kinase 5, regulatory subunit 1 (p35))
- asb8 (ankyrin repeat and SOCS box containing 8)
- grm5 (glutamate receptor, metabotropic 5)
- nrg1 (neuregulin 1)
- dbf4b (DBF4 zinc finger B)
- ccna1 (cyclin A1)
- tab1 (TGF-beta activated kinase 1/MAP3K7 binding protein 1)
- ccnb3 (cyclin B3)
- sh3bp5l (SH3-binding domain protein 5 like)
- agrn (agrin)
- ccnd1 (cyclin D1)
- mob3b (MOB kinase activator 3B)
- prkag3 (protein kinase, AMP-activated, gamma 3 non-catalytic subunit)
- pik3r2 (phosphoinositide-3-kinase regulatory subunit 2)
- mob2.2 (Mps one binder kinase activator-like 2, gene 2)
- igf2 (insulin like growth factor 2)
- hexim1 (hexamethylene bis-acetamide inducible 1)
- ccnb1.2 (cyclin B1 gene 2)
- alkal1 (ALK and LTK ligand 1)
- atg14 (autophagy related 14)
- camk2n2 (calcium/calmodulin-dependent protein kinase II inhibitor 2)
- ccnd2 (cyclin D2)
- ibtk (inhibitor of Bruton tyrosine kinase)
- ccnq (cyclin Q)
- LOC105947858 (cyclin-O protein B-like)
- mob2 (MOB kinase activator 2)
- pik3r6 (phosphoinositide-3-kinase regulatory subunit 6)
- ccnb1 (cyclin B1)
- mob1b (MOB kinase activator 1B)
- camk2n1 (calcium/calmodulin dependent protein kinase II inhibitor 1)
- LOC101733718 (cAMP-dependent protein kinase inhibitor beta)
- ccni2 (cyclin I family, member 2)
- ccnc (cyclin C)
- strada (STE20-related kinase adaptor alpha)
- ccnp (cyclin P)
- wdr91 (WD repeat domain 91)
- prex2 (phosphatidylinositol-3,4,5-trisphosphate-dependent Rac exchange factor 2)
- rplp1 (ribosomal protein, large, P1)
- spry2 (sprouty RTK signaling antagonist 2)
- ccnk (cyclin K)
- cks1b (CDC28 protein kinase regulatory subunit 1B)
- ccnt2 (cyclin T2)
- deptorl (DEP domain containing MTOR interacting protein like)
- igf3 (insulin-like growth factor 3)
- ccni (cyclin I)
- ccnb5 (cyclin B5)
- deptor (DEP domain containing MTOR interacting protein)
- parp8 (poly(ADP-ribose) polymerase family member 8)
- LOC100488442 (ankyrin repeat domain-containing protein 63)
- pkib (protein kinase (cAMP-dependent, catalytic) inhibitor beta)
- mob1a (MOB kinase activator 1A)
- inka2 (inka box actin regulator 2)
- prkag2 (protein kinase, AMP-activated, gamma 2 non-catalytic subunit)
- ccnl2 (cyclin L2)
- ccne1 (cyclin E1)
- prkar1b (protein kinase, cAMP-dependent, regulatory subunit type I beta)
- fam20a (family with sequence similarity 20 member A)
- dele1 (DAP3 binding cell death enhancer 1)
- ccnh (cyclin H)
- pik3r5 (phosphoinositide-3-kinase regulatory subunit 5)
- gprc5b (G protein-coupled receptor, class C, group 5, member B)
- cnppd1 (cyclin Pas1/PHO80 domain containing 1)
- cab39 (calcium binding protein 39)
- spry1 (sprouty RTK signaling antagonist 1)
- ccnt1 (cyclin T1)
- parp6 (poly(ADP-ribose) polymerase family member 6)
- prex1 (phosphatidylinositol-3,4,5-trisphosphate-dependent Rac exchange factor 1)
- gcn1 (GCN1, eIF2 alpha kinase activator homolog)
- gckr (glucokinase regulator)
- tpx2 (TPX2, microtubule-associated)
- cdkn2d (cyclin-dependent kinase inhibitor 2D)
- csnk2b (casein kinase 2 beta)
- fam20a.2 (family with sequence similarity 20 member A gene 2)
- prkar2b (protein kinase, cAMP-dependent, regulatory subunit type II beta)
- atg13 (autophagy related 13)
